microRNA set: GO0002021 response to dietary excess
Species: Homo sapiens
Database: miEAA, miRWalk GO mature

microRNAs (9):
- hsa-miR-376b-3p
- hsa-miR-376a-5p
- hsa-miR-376a-3p
- hsa-miR-376c-3p
- hsa-miR-31-5p
- hsa-miR-412-3p
- hsa-miR-22-3p
- hsa-miR-147a
- hsa-miR-122-5p
